# 6 metacarpals

Organism: Homo sapiens
Source: Human Phenotype Ontology gene annotations

Genes with this phenotype in their diseases (3):
- SHH (sonic hedgehog signaling molecule): Syndactyly type 4 (ORPHA:93405, frequent)
- HOXD13 (homeobox D13): synpolydactyly type 1 (OMIM:186000)
- LMBR1 (limb development membrane protein 1): Syndactyly type 4 (ORPHA:93405, frequent); syndactyly type 4 (OMIM:186200)

Identifier: HP:0001501
Synonyms: 6 long bones of hand
Parent terms: is a Supernumerary metacarpal bones
